Disease: Slow progression
Species: Homo sapiens
Database: DisGeNET, all sources
UMLS: C1854494
Class: Finding

Score 0.1 to 0.3 (165):
ACTA1, ACTN4, SLC25A4, AR, ATP1A1, ATP7A, KIF1A, CFL2, CHKB, CLCN5, TPP1, COL6A1, COL6A2, COL6A3, COX6A1, CRYAB, DAB1, DCTN1, DNA2, DYNC1H1, DNM2, DPAGT1, EEF2, EMD, CLN8,
FAT2, FGF14, FLNC, FN1, FRG1, B4GALNT1, GARS1, GBE1, GJB1, GRM1, GYG1, HPCA, DNAJB2, HSPB1, IGHMBP2, ITPR1, KCNC3, KCND3, LAMA2, LMNA, LRP5, MAG, MARS1, MCM2, MECP2,
MME, MPZ, MYH7, NEFL, PDK3, PDYN, PEX10, PLP1, PMP2, PMP22, PRKCG, PEX2, ALDH18A1, RFC1, RYR1, SCN9A, SMN1, SPTBN2, STIM1, SURF1, TEAD1, TIA1, TTN, WARS1, GAN,
DYSF, FZD4, PDE8B, RNASET2, MCM3AP, CACNA1G, HSPB3, NOL3, AIFM1, MYOT, DNAJC6, MFN2, HNRNPDL, DNAJB6, DNM1L, ATP6AP2, SIGMAR1, TFG, SLC34A2, POMT1, FARS2, AP4B1, AFG3L2, ERLIN2, PARK7,
MORC2, TRIM32, SETX, KIF1B, SYNE1, PLD3, FBXO7, TENM4, ABHD12, TOR1AIP1, BSCL2, FLVCR1, LRP12, NDUFA13, REEP2, SPG21, MAP3K20, RETREG1, GDAP2, MTPAP, DARS2, CWF19L1, POGLUT1, PNPLA2, TBC1D24,
ALS2, GBA2, PRX, GNB4, ELOVL5, SLC5A7, MTMR14, PINK1, WNK1, COA7, TMEM43, PYROXD1, PANK2, SPG11, DDHD1, FBXO38, C19orf12, MYPN, ORAI1, ALG2, LRSAM1, NLRP3, LRRK2, ADSS1, CPT1C,
DZIP1L, ALG14, IBA57, VWA3B, VMA21, HEPACAM, SYT14, TMEM240, KY, TGM6, MYMK, KBTBD13, CHCHD10, CCDC88C, CRPPA
